# nitric-oxide synthase regulator activity (GO:0030235)

Organism: Homo sapiens
Source: miEAA, GO Annotations indirect mature

microRNAs (321):
hsa-miR-761 hsa-miR-374a-3p hsa-miR-3191-3p hsa-miR-146a-5p hsa-miR-4530 hsa-miR-548ay-5p hsa-miR-222-3p hsa-miR-4257 hsa-miR-5589-3p hsa-miR-1278 hsa-miR-375-3p hsa-miR-4688 hsa-miR-8054 hsa-miR-3622b-5p hsa-miR-200a-3p hsa-miR-4757-3p hsa-miR-559 hsa-miR-3191-5p hsa-miR-26b-3p hsa-miR-382-3p hsa-miR-548ak hsa-miR-4422 hsa-miR-875-5p hsa-miR-133a-3p hsa-miR-155-5p
hsa-miR-7855-5p hsa-miR-874-3p hsa-miR-99a-5p hsa-miR-4671-3p hsa-miR-6794-5p hsa-miR-548l hsa-miR-3619-5p hsa-miR-6859-5p hsa-miR-3943 hsa-miR-1910-5p hsa-miR-19b-3p hsa-miR-6873-3p hsa-miR-143-3p hsa-miR-188-5p hsa-miR-548au-5p hsa-miR-200c-5p hsa-miR-26b-5p hsa-miR-548o-5p hsa-miR-372-3p hsa-miR-6884-5p hsa-miR-634 hsa-miR-520b-3p hsa-miR-6778-5p hsa-miR-25-3p hsa-miR-615-3p
hsa-miR-548x-3p hsa-miR-330-5p hsa-miR-1233-5p hsa-miR-454-3p hsa-miR-371a-5p hsa-miR-548ae-3p hsa-miR-6499-3p hsa-miR-137-3p hsa-miR-7-5p hsa-miR-6832-5p hsa-miR-22-3p hsa-miR-105-5p hsa-miR-26a-5p hsa-miR-920 hsa-miR-4723-5p hsa-miR-3144-5p hsa-miR-101-3p hsa-miR-5582-3p hsa-miR-185-3p hsa-miR-27b-3p hsa-miR-192-5p hsa-miR-122-5p hsa-miR-494-3p hsa-miR-6856-5p hsa-miR-548ae-5p
hsa-miR-145-5p hsa-miR-519c-3p hsa-miR-3125 hsa-miR-362-5p hsa-miR-3668 hsa-miR-224-5p hsa-miR-149-3p hsa-miR-146b-5p hsa-miR-550a-3p hsa-miR-548bb-3p hsa-miR-3675-5p hsa-miR-194-3p hsa-miR-100-5p hsa-miR-6722-3p hsa-miR-19a-3p hsa-miR-520a-3p hsa-miR-939-5p hsa-miR-6827-5p hsa-miR-574-3p hsa-miR-3157-3p hsa-miR-4677-3p hsa-miR-3916 hsa-miR-218-5p hsa-miR-324-3p hsa-miR-500b-5p
hsa-miR-497-3p hsa-miR-340-5p hsa-miR-582-5p hsa-miR-34a-5p hsa-miR-378i hsa-miR-520d-3p hsa-miR-542-3p hsa-miR-1-5p hsa-miR-302c-3p hsa-miR-455-3p hsa-miR-4264 hsa-miR-9-5p hsa-miR-499b-5p hsa-miR-1244 hsa-miR-760 hsa-miR-548av-5p hsa-miR-6764-3p hsa-miR-135a-5p hsa-miR-548am-3p hsa-miR-184 hsa-miR-214-3p hsa-miR-548j-3p hsa-miR-6873-5p hsa-miR-6503-3p hsa-miR-301b-3p
hsa-miR-219a-2-3p hsa-miR-422a hsa-miR-6758-5p hsa-miR-656-3p hsa-miR-1323 hsa-miR-6817-3p hsa-miR-548c-5p hsa-miR-302d-3p hsa-miR-320a-3p hsa-miR-196b-5p hsa-miR-148a-3p hsa-miR-5698 hsa-miR-7110-3p hsa-miR-519b-3p hsa-miR-542-5p hsa-miR-548h-5p hsa-miR-378e hsa-miR-21-5p hsa-miR-548i hsa-miR-16-5p hsa-miR-600 hsa-miR-335-5p hsa-miR-125b-5p hsa-miR-4801 hsa-miR-451a
hsa-miR-548w hsa-miR-4641 hsa-miR-6810-5p hsa-miR-6826-3p hsa-miR-3121-5p hsa-miR-4290 hsa-miR-5688 hsa-miR-877-3p hsa-miR-365b-3p hsa-miR-17-3p hsa-miR-139-5p hsa-miR-520c-3p hsa-miR-199a-3p hsa-miR-29b-3p hsa-miR-4300 hsa-miR-6757-3p hsa-miR-548ah-3p hsa-miR-548aq-3p hsa-miR-296-3p hsa-miR-548aq-5p hsa-miR-18b-5p hsa-miR-4731-3p hsa-miR-548y hsa-miR-484 hsa-miR-7111-5p
hsa-miR-17-5p hsa-miR-6755-3p hsa-miR-133b hsa-miR-3674 hsa-let-7a-5p hsa-miR-6716-5p hsa-miR-335-3p hsa-miR-126-3p hsa-miR-6798-5p hsa-miR-378h hsa-miR-4652-5p hsa-miR-181d-5p hsa-miR-204-5p hsa-miR-425-5p hsa-miR-548d-5p hsa-miR-5590-5p hsa-miR-185-5p hsa-miR-128-3p hsa-miR-10b-5p hsa-miR-548ad-5p hsa-miR-496 hsa-miR-4295 hsa-miR-3127-3p hsa-miR-6090 hsa-miR-520e-3p
hsa-miR-18a-5p hsa-miR-548e-5p hsa-miR-132-3p hsa-miR-548ar-5p hsa-miR-548ab hsa-miR-373-3p hsa-miR-301a-3p hsa-miR-548ap-5p hsa-miR-6866-3p hsa-miR-4638-3p hsa-miR-138-5p hsa-miR-27a-3p hsa-miR-4298 hsa-miR-6870-5p hsa-miR-548z hsa-miR-6756-3p hsa-miR-1343-5p hsa-miR-30a-5p hsa-miR-378c hsa-miR-6798-3p hsa-miR-34c-5p hsa-miR-378d hsa-miR-148b-3p hsa-miR-7-1-3p hsa-miR-130b-3p
hsa-miR-6073 hsa-miR-4709-3p hsa-miR-27a-5p hsa-miR-1277-5p hsa-miR-302b-3p hsa-miR-6824-3p hsa-miR-548am-5p hsa-miR-15b-5p hsa-miR-708-5p hsa-miR-30e-5p hsa-miR-4724-5p hsa-miR-302a-3p hsa-miR-6510-5p hsa-miR-548k hsa-miR-548a-5p hsa-miR-370-3p hsa-miR-361-5p hsa-miR-378f hsa-miR-7-2-3p hsa-miR-1302 hsa-miR-519a-3p hsa-miR-518c-5p hsa-miR-186-5p hsa-miR-548h-3p hsa-miR-302e
hsa-miR-654-3p hsa-miR-4679 hsa-miR-4689 hsa-miR-221-3p hsa-miR-409-3p hsa-miR-30c-5p hsa-miR-219a-5p hsa-miR-374b-5p hsa-miR-378a-3p hsa-miR-626 hsa-miR-92a-3p hsa-miR-193b-3p hsa-miR-6743-5p hsa-miR-365a-3p hsa-miR-495-3p hsa-miR-1238-5p hsa-miR-20b-5p hsa-let-7b-5p hsa-miR-4742-3p hsa-miR-4797-3p hsa-miR-625-3p hsa-miR-378b hsa-miR-4283 hsa-miR-10a-5p hsa-miR-6726-5p
hsa-miR-2861 hsa-miR-183-5p hsa-miR-125a-5p hsa-miR-491-5p hsa-miR-129-5p hsa-miR-3666 hsa-miR-548bb-5p hsa-miR-505-5p hsa-miR-1226-3p hsa-miR-130a-3p hsa-miR-548b-5p hsa-miR-548aj-3p hsa-miR-6876-3p hsa-miR-93-3p hsa-miR-637 hsa-miR-152-3p hsa-miR-889-3p hsa-miR-4703-3p hsa-miR-3117-5p hsa-miR-5003-5p hsa-miR-192-3p hsa-miR-141-5p hsa-miR-7852-3p hsa-miR-4716-3p hsa-miR-3133
hsa-miR-2115-3p hsa-miR-142-3p hsa-miR-421 hsa-miR-133a-5p hsa-miR-548ac hsa-miR-4732-5p hsa-miR-5591-5p hsa-miR-548j-5p hsa-miR-485-5p hsa-miR-548d-3p hsa-miR-326 hsa-miR-23a-3p hsa-miR-6893-3p hsa-miR-548as-5p hsa-miR-1-3p hsa-miR-1909-3p hsa-miR-6847-5p hsa-miR-4648 hsa-miR-206 hsa-miR-501-5p hsa-miR-4489
